sensory organ precursor cell fate determination (GO:0016360)
Drosophila melanogaster, FlyEnrichr library GO Biological Process 2018

Set type: genes annotated to a Gene Ontology biological process

Genes (23):
amos ato BobA Brd CG13465 chm CtBP Cul5 E(spl)m8-HLH fz H klu lz N neur nuf numb phyl Rab11 sens Su(H) Tom uif
